Organism: Rattus norvegicus
Source: Alliance of Genome Resources disease annotations
Evidence codes: IEA electronic annotation

Associated genes (1):
- Twnk (twinkle mtDNA helicase): implicated via orthology, IEA based on TWNK (Hsa), Twnk (Mmu)

Disease: mitochondrial DNA depletion syndrome 7
A mitochondrial DNA depletion syndrome that is characterized by progressive ataxia, hypotonia, hyporeflexia, athetosis and sensory impairment and has material basis in autosomal recessive homozygous or compound heterozygous mutation in the C10ORF2 gene, which encodes the twinkle and twinky proteins, on chromosome 10q24.
Identifier: DOID:0080126
Synonyms: infantile onset spinocerebellar ataxia; IOSCA; mitochondrial DNA depletion syndrome 7 (hepatocerebral type); MITOCHONDRIAL HEPATOPATHY; MTDPS7; OHAHA syndrome
Parent terms: is a autosomal recessive cerebellar ataxia; is a Mitochondrial DNA Depletion Syndrome, Hepatocerebral Form, Autosomal Recessive
